# RP11-347C12.10

Organism: Homo sapiens
Source: miEAA, NPInter mature

microRNAs (40):
hsa-miR-211-3p, hsa-miR-92a-1-5p, hsa-miR-214-5p, hsa-miR-342-3p, hsa-miR-378h, hsa-miR-760, hsa-miR-199b-5p, hsa-miR-186-3p, hsa-miR-5195-3p, hsa-miR-423-5p, hsa-miR-106a-3p, hsa-miR-378b, hsa-miR-422a, hsa-miR-874-3p, hsa-miR-6893-3p, hsa-miR-145-3p, hsa-miR-188-3p, hsa-miR-204-3p, hsa-miR-181b-3p, hsa-miR-346, hsa-miR-324-3p, hsa-miR-409-5p, hsa-miR-378e, hsa-miR-370-3p, hsa-miR-217-5p,
hsa-miR-378i, hsa-miR-1249-3p, hsa-miR-378f, hsa-miR-92b-3p, hsa-miR-6866-3p, hsa-miR-1298-5p, hsa-miR-378a-5p, hsa-miR-330-3p, hsa-miR-129-5p, hsa-miR-4262, hsa-miR-490-3p, hsa-miR-3184-3p, hsa-miR-185-3p, hsa-miR-378d, hsa-miR-378c
